Organism: Bos taurus
Source: Gene Ontology annotations
Aspect: cellular component
Evidence codes: IEA electronic annotation

Genes annotated directly (2):
- LTBP4: part of, IEA
- LTBP3: part of, IEA

GO term: transforming growth factor beta complex
A protein complex acting as ligand of the transforming growth factor beta receptor complex, typically a homodimer of any of the TFGbeta isoforms. The precursor of TGFbeta proteins is cleaved into mature TGFbeta and the latency-associated peptide (LAP), which remains non-covalently linked to mature TGFbeta rendering it inactive. TGFbeta is activated by dimerization and dissociation of the LAP.
Identifier: GO:0099126
Synonyms: TGF-beta complex; TGF-beta dimer; TGFB complex; TGFB dimer; TGFbeta complex; TGFbeta dimer
Parent terms: is a extracellular protein-containing complex
